GO term: peptidyl-serine autophosphorylation
Species: Drosophila melanogaster
Database: Gene Ontology annotations
Description: The phosphorylation by a protein of one or more of its own serine amino acid residues, or a serine residue on an identical protein.
Identifier: GO:0036289
Synonyms: serine autophosphorylation
Parent terms: is a peptidyl-serine phosphorylation; is a protein autophosphorylation
Aspect: biological process
Evidence codes: IMP mutant phenotype

Genes annotated directly (1):
- Pink1 (PTEN-induced putative kinase 1): involved in, IMP PMID:27906179
